Organism: Homo sapiens
Source: Harmonizome dataset GO Biological Process Annotations 2015
Set type: biological process

Genes (162):
A4GALT, ABCA12, ABCA7, ADIPOQ, AGRN, AHNAK2, AKT1, AKT2, AMN, ANK1, ANK2, ANK3, ANO3, ANO4, ANO6, ANO7, ANO9, ANXA2, ARFRP1, ARHGAP26, ATP1B1, ATP1B3, BAG4, BAIAP2, BAIAP2L1,
BAIAP2L2, BBS1, BBS2, BIN2, BLZF1, BSG, C2CD5, CALCR, CAV1, CAV3, CDH1, CHMP4A, CLIP1, CLU, CRB1, CRB3, CXCR4, DENND4C, DLG1, DPP10, DPP6, DYSF, EHD2, EHD3, EMP2,
EPB41L3, FA2H, FAT4, FCER1G, FCHO2, FGF13, FNBP1L, GAS6, GCC2, GOLGA4, GOLGA7, GOLPH3, GPR158, INPP5K, KCNIP3, KCNIP4, KIF13A, KRT18, LIN7A, LIN7B, LIN7C, MACF1, MAP7, MICALL1, MTSS1,
MTSS2, MYADM, MYH10, MYH2, MYL12A, MYO5A, MYOF, MYRF, NDRG1, NKD2, NSF, OPTN, P2RX7, P2RY1, PACS1, PACS2, PACSIN1, PACSIN2, PACSIN3, PALM, PALS1, PDZD11, PIGW, PIP5K1A, PLEKHF1,
PLSCR1, PLSCR2, PLSCR3, PLSCR4, PPIL2, PRKCZ, PRKG2, PTCH1, PTEN, RAB10, RAB11A, RAB12, RAB15, RAB26, RAB31, RAB34, RAB37, RAB3A, RAB3B, RAB3C, RAB3D, RAB40A, RAB40AL, RAB40B, RAB40C,
RAB8A, RAB8B, RAC1, RAMP1, RAMP2, RAMP3, RAP2A, RAPGEF2, RAPGEF6, SCN3B, SERP1, SGIP1, SH3TC2, SNX33, SNX9, SOD1, SPTA1, SPTB, SPTBN1, STXBP1, SYS1, SYT7, TESC, TMED2, TNIK,
TRIM72, TSC2, VAMP2, VAMP3, VAMP4, VAMP5, VAMP7, WHAMM, XKR8, ZDHHC22, ZDHHC23, ZFYVE27

Set: plasma membrane organization
A process that is carried out at the cellular level which results in the assembly, arrangement of constituent parts, or disassembly of the plasma membrane. (Gene Ontology, GO_0007009)
Link: http://amigo.geneontology.org/amigo/term/GO:0007009
